Sphingosine-1 phosphate receptor (S1PR)
Therapeutic Target Database, successful target

Class: GPCR rhodopsin

Drugs by highest clinical status
Approved: Siponimod (modulator)
Phase 2: KPP203 (agonist)
